Transcription factor: FOXQ1 (forkhead box Q1)
Species: Homo sapiens
Database: ChEA3 tissue library, osteoblast
Content: genes co-expressed with the factor in samples of this tissue

Co-expressed genes (299):
RASD1 ADORA2BP1 ZCCHC2 HSPA1B NR0B1 ATP5F1AP2 RPS3AP15 IL6R PITPNC1 AKR1C1 AC002075.3 TPRA1 CTSL ODF1 NTN1 AC064853.3 HSD11B1 NAMPTP1 RGS2 OPN1MW2 SQSTM1 AC055876.1 TNFAIP3 BDKRB2 SLC7A8
HSPA1A CXCL2 BRD2 MRPL42P2 NFKBIA OAF FOXF2 GSTM5 CYP19A1 ACP3 SPRY2 UNKL C1QTNF1 NAMPT AC017104.4 STEAP1 PIM3 PTGS2 SLC26A9 PDPN PBX1 AC016831.5 AK4P6 OR4P1P RP11-1094M14.1
RP11-266I3.8 RP11-3J11.1 RP11-497J7.1 RP11-640A1.4 RPL39P33 HSPA6 HSPA7 BRIX1P1 KRTAP4-2 PSKH2 RP11-21G20.4 CXCL6 KRTAP9-12P CPXM2 RP11-410C4.1 THBD CTD-2515C13.1 NDUFAF4P2 RP11-349G13.2 CFB MGAT1 TRAF3IP2 IL1RN FGFR3P1 DUTP5
CCL20 SSU72P6 AREG NFKB1 FRAT1 KRT8P23 SEMA4C IGFBP4 PGRMC1 TIMP1 AC009313.2 RP11-432M8.8 KEAP1 HLA-C EREG MMP12 RGS16 GJA8 RP11-513D4.3 SMOX FTL ARC IRAK3 BMP2 KLHL21
TXNRD1 PDZRN3 ASCL1 CAMK2N1 CH25H PRSS22 CTC-260E6.2 PF4V1 FER1L6 UBC RND3 LPL TMEM115 RP11-160C18.4 SOD2 VWCE PPP1R15A GPR68 SLC16A6 OXT KCNF1 S1PR3 POR NQO1 TBX3
AP5B1 IFITM9P LL0YNC03-29C1.1 KRTAP13-2 PRICKLE3 RPL7P53 VASN TMEM95 SVIL2P TWIST1 TNFAIP2 GPR153 P2RY11 ISM1 SRC COXFA4L3 CACNA1G HPD RBMS1P1 AC114814.2 TBX2 FAM20C SRXN1 C1R TRIM16L
IRS1 CFHR2 IL6 NDN CTB-161J7.1 TNIP2 FOXJ1 GRTP1 RPL7L1P12 CXCL8 IRX2-DT ADCY3 BOC WNT5A TNFSF13B SALL1 PIK3R6 FYB1 GSC2 HCG4P11 RGCC TWIST2 SECTM1 IRX1 TSC22D1
RP11-824M15.3 A4GALT EEF1E1-BLOC1S5 LGALS9 CEBPB F10 CDC42EP4 GLDN TBX5 JARID2 ZFP36L1 FOXF1 HPSE2 BOD1L2 GADD45G TMEM35B POM121L9P OLFM4 HLA-H IL1R1 NYAP1 TCIM MOB3C CH17-478G19.2 FKRP
ATXN7L2 SLC12A7 HLA-E IL15RA FGF6 RP11-78F17.3 OSR1 KCNJ2 PHACTR1 MUC5AC RP13-580B18.2 SQOR AGTRAP UPF1 IRF2BPL TAPBPL SYPL2 KRT38 SNX19P2 RP1-49C23.1 TYMP TPSP2 TRPV4 IL38 SAFB
CH507-9B2.1 GLUL ADM LYPD3 CHI3L2 TEX55 SLC35G2 WNT2 C1S BDKRB1 CYMP MT1G TBX4 PLEKHA6 LIPM FBLN2 SHC3 SOCS1 ALDH1A1 PTPRU CD1D RP11-569G9.7 HCG4P7 ITPRIP ZFP36
ID2 DUSP10 GRINA SLC16A5 SERINC2 SLC39A8 RAB3D MMP14 C3 IFI6 PITX1 RP1-4G17.5 S1PR2 GGTLC2 ZNF746 URGCP C1RL SLC26A11 RASL12 CDC20P1 CP C10orf105 STEAP2 AMPD3 CTD-2545G14.7
NINJ1 RP11-44N12.4 POU2AF3 CLUHP1 CTD-2230M5.3 DEFB129 KRTAP13-6P MED15P4 NDUFA5P8 RP11-715L17.1 RPL7AP12 TIMM17BP1 TRIM51DP TDRD10 AMBP SIM1 PPP1R9B LINC02572 CXCL12 MEPCE ZNF519P3 CYP27A1 RP11-114H7.1 DNAJB2
